APOL6
Homo sapiens, miEAA, miRTarBase mature

microRNAs (125):
- hsa-miR-374a-5p
- hsa-miR-6890-5p
- hsa-miR-7152-3p
- hsa-miR-5193
- hsa-miR-7160-5p
- hsa-miR-4260
- hsa-miR-6792-3p
- hsa-miR-6752-3p
- hsa-miR-3929
- hsa-miR-4257
- hsa-miR-485-5p
- hsa-miR-374b-5p
- hsa-miR-181b-5p
- hsa-miR-589-5p
- hsa-miR-3927-5p
- hsa-miR-6779-3p
- hsa-miR-6799-3p
- hsa-miR-4722-5p
- hsa-miR-1277-5p
- hsa-miR-181d-5p
- hsa-miR-6881-3p
- hsa-miR-630
- hsa-miR-6801-3p
- hsa-miR-4724-5p
- hsa-miR-3926
- hsa-miR-96-3p
- hsa-miR-342-5p
- hsa-miR-877-3p
- hsa-miR-7977
- hsa-miR-5006-5p
- hsa-miR-6893-5p
- hsa-miR-597-5p
- hsa-miR-4664-5p
- hsa-miR-6812-5p
- hsa-miR-4999-3p
- hsa-miR-5590-3p
- hsa-miR-6808-5p
- hsa-miR-6737-5p
- hsa-miR-3972
- hsa-miR-1281
- hsa-miR-660-3p
- hsa-miR-8055
- hsa-miR-3675-3p
- hsa-miR-940
- hsa-miR-6884-5p
- hsa-miR-129-5p
- hsa-miR-606
- hsa-miR-3650
- hsa-miR-410-3p
- hsa-miR-4668-3p
- hsa-miR-200b-5p
- hsa-miR-181c-5p
- hsa-miR-5011-5p
- hsa-miR-6088
- hsa-miR-4313
- hsa-miR-6849-3p
- hsa-miR-340-5p
- hsa-miR-3173-5p
- hsa-miR-4708-5p
- hsa-miR-450a-2-3p
- hsa-miR-1238-3p
- hsa-miR-4659b-3p
- hsa-miR-3170
- hsa-miR-592
- hsa-miR-3613-3p
- hsa-miR-4651
- hsa-miR-4455
- hsa-miR-3140-3p
- hsa-miR-6855-5p
- hsa-miR-6746-5p
- hsa-miR-202-5p
- hsa-miR-190a-3p
- hsa-miR-3194-5p
- hsa-miR-6758-3p
- hsa-miR-5690
- hsa-miR-223-5p
- hsa-miR-4659a-3p
- hsa-miR-4778-3p
- hsa-miR-133a-3p
- hsa-miR-4770
- hsa-miR-7976
- hsa-miR-3685
- hsa-miR-18a-3p
- hsa-miR-6749-3p
- hsa-miR-5572
- hsa-miR-6771-5p
- hsa-miR-181a-5p
- hsa-miR-4691-5p
- hsa-miR-143-3p
- hsa-miR-4286
- hsa-miR-665
- hsa-miR-6810-3p
- hsa-miR-615-5p
- hsa-miR-548s
- hsa-miR-1827
- hsa-miR-3190-5p
- hsa-miR-6847-5p
- hsa-miR-608
- hsa-miR-6811-3p
- hsa-miR-643
- hsa-miR-200a-5p
- hsa-miR-4281
- hsa-miR-1202
- hsa-miR-6747-5p
- hsa-miR-365a-3p
- hsa-miR-2681-3p
- hsa-miR-331-3p
- hsa-miR-3163
- hsa-miR-4478
- hsa-miR-384
- hsa-miR-4742-3p
- hsa-miR-874-3p
- hsa-miR-670-3p
- hsa-miR-4684-5p
- hsa-miR-365b-3p
- hsa-miR-6819-5p
- hsa-miR-337-3p
- hsa-miR-943
- hsa-miR-668-3p
- hsa-miR-142-5p
- hsa-miR-6867-5p
- hsa-miR-7704
- hsa-miR-574-5p
- hsa-miR-146b-3p
- hsa-miR-6771-3p
